Organism: Pseudomonas aeruginosa PAO1
Source: Gene Ontology annotations
Aspect: biological process
Evidence codes: IBA biological aspect of ancestor; IDA direct assay; IEA electronic annotation; IMP mutant phenotype; ISS sequence or structural similarity

Genes annotated directly (22):
- arnT (4-amino-4-deoxy-L-arabinose lipid A transferase): involved in, IBA; IEA
- gmd (GDP-mannose 4,6-dehydratase): involved in, IMP PMID:8548534; IEA
- kdsA (2-dehydro-3-deoxyphosphooctonate aldolase): involved in, IDA PMID:10220877; IMP PMID:21042030; IEA
- lpxA (acyl-[acyl-carrier-protein]--UDP-N-acetylglucosamine O-acyltransferase): involved in, IDA PMID:1904818; IBA
- PA5001 (hypothetical protein): involved in, ISS PMID:21166709
- PA5003 (hypothetical protein): involved in, IMP PMID:21700666
- PA5455 (hypothetical protein): involved in, IMP PMID:23341552
- PA5456 (hypothetical protein): involved in, IMP PMID:23341552
- PA5457 (hypothetical protein): involved in, IMP PMID:23341552
- PA5458 (acyltransferase): involved in, IMP PMID:23341552; IBA
- PA5459 (hypothetical protein): involved in, IMP PMID:23341552
- rmd (oxidoreductase Rmd): involved in, IMP PMID:9781879
- rmlC (dTDP-4-dehydrorhamnose 3,5-epimerase): involved in, IDA PMID:17046787; IEA
- waaG (UDP-glucose:(heptosyl) LPS alpha 1,3-glucosyltransferase WaaG): involved in, IMP PMID:21042030
- wbpB (UDP-N-acetyl-2-amino-2-deoxy-D-glucuronate oxidase): involved in, IDA PMID:18621892
- wbpE (UDP-2-acetamido-2-deoxy-3-oxo-D-glucuronate aminotransferase): involved in, IDA PMID:18621892
- wbpL (glycosyltransferase WbpL): involved in, IMP PMID:9680202; IBA
- wbpW (phosphomannose isomerase/mannose-1-phosphate guanylyl transferase): involved in, IMP PMID:9781879
- wbpX (glycosyltransferase WbpX): involved in, IMP PMID:9680202
- wbpY (glycosyltransferase WbpY): involved in, IMP PMID:9680202; IBA
- wbpZ (glycosyltransferase WbpZ): involved in, IMP PMID:25845842; IMP PMID:9680202
- wzy (B-band O-antigen polymerase): involved in, IDA PMID:20824106

Genes annotated directly: involved in, IEA (16):
- arnB (UDP-4-amino-4-deoxy-L-arabinose--oxoglutarate aminotransferase)
- algC (phosphomannomutase)
- PA4818 (hypothetical protein)
- waaF (heptosyltransferase II)
- waaP
- arnD (4-deoxy-4-formamido-L-arabinose-phosphoundecaprenol deformylase ArnD)
- kdsB (3-deoxy-manno-octulosonate cytidylyltransferase)
- arnC (undecaprenyl-phosphate 4-deoxy-4-formamido-L-arabinose transferase)
- PA4458 (hypothetical protein)
- arnF (4-amino-4-deoxy-L-arabinose-phosphoundecaprenol flippase subunit ArnF)
- PA2022 (UDP-glucose 6-dehydrogenase)
- PA4457 (arabinose-5-phosphate isomerase KdsD)
- arnE (4-amino-4-deoxy-L-arabinose-phosphoundecaprenol flippase subunit ArnE)
- arnA (bifunctional UDP-glucuronic acid decarboxylase/UDP-4-amino-4-deoxy-L-arabinose formyltransferase)
- PA3242 (lipid A biosynthesis lauroyl acyltransferase)
- waaL (O-antigen ligase WaaL)

Genes annotated directly: involved in, IBA (5):
PA0006, PA3157, PA4338, PA5238, pslI

Further genes annotated to more specific terms (31):
galU, hisF2, hisH2, lpxK, migA, PA0938, PA1014, PA1972, PA3310, PA4069, PA4425, PA4517, PA5008, rfaD, rfaE, rmlA, rmlB, rmlD, waaA, waaC, wapR, wbpA, wbpD, wbpH, wbpI,
wbpK, wbpM, wzm, wzt, wzx, wzz

GO term: lipopolysaccharide biosynthetic process
The chemical reactions and pathways resulting in the formation of lipopolysaccharides, any of a group of related, structurally complex components of the outer membrane of Gram-negative bacteria.
Identifier: GO:0009103
Synonyms: lipopolysaccharide anabolism; lipopolysaccharide biosynthesis; lipopolysaccharide formation; lipopolysaccharide synthesis; LPS biosynthetic process
Parent terms: is a polysaccharide biosynthetic process; is a lipid biosynthetic process; is a lipopolysaccharide metabolic process; is a carbohydrate derivative biosynthetic process
Child terms with annotated genes: O antigen biosynthetic process (33); lipopolysaccharide core region biosynthetic process (22); keto-3-deoxy-D-manno-octulosonic acid biosynthetic process (2)
